isoprenoid binding
Homo sapiens, Harmonizome dataset GO Molecular Function Annotations 2015

Interacting selectively and non-covalently with any isoprenoid compound, isoprene (2-methylbuta-1,3-diene) or compounds containing or derived from linked isoprene (3-methyl-2-butenylene) residues. (Gene Ontology, GO_0019840)

Link: http://amigo.geneontology.org/amigo/term/GO:0019840
Set type: molecular function

Genes (39):
ADH4, ADH7, ALDH1A2, C8G, CRABP1, CRABP2, CYP26A1, CYP26B1, CYP26C1, IGF2R, LCN12, LRAT, NR2F2, OPN4, OPN5, PGGT1B, PTGDS, RARA, RBP1, RBP2, RBP3, RBP4, RBP5, RBP7, RHO,
RLBP1, SERPINA5, UGT1A1, UGT1A10, UGT1A3, UGT1A4, UGT1A6, UGT1A7, UGT1A8, UGT1A9, UGT2B15, UGT2B17, UGT2B4, UGT2B7
